microRNA set: negative regulation of chronic inflammatory response to antigenic stimulus (GO:0002875)
Species: Mus musculus
Database: miEAA, GO Annotations indirect mature

microRNAs (3):
- mmu-miR-27a-3p
- mmu-miR-466l-3p
- mmu-let-7e-5p
